Organism: Homo sapiens
Source: miEAA, miRPathDB GO Biological process mature

microRNAs (1):
hsa-miR-758-3p

microRNA set: positive regulation of interferon-alpha biosynthetic process
